WBP2
Homo sapiens, miEAA, miRTarBase mature

microRNAs (82):
- hsa-miR-1-3p
- hsa-miR-1184
- hsa-miR-1249-5p
- hsa-miR-1252-5p
- hsa-miR-1301-3p
- hsa-miR-1343-3p
- hsa-miR-185-3p
- hsa-miR-188-3p
- hsa-miR-18b-3p
- hsa-miR-1908-5p
- hsa-miR-19a-3p
- hsa-miR-19b-3p
- hsa-miR-206
- hsa-miR-2114-5p
- hsa-miR-2467-3p
- hsa-miR-3146
- hsa-miR-3202
- hsa-miR-324-5p
- hsa-miR-335-5p
- hsa-miR-361-5p
- hsa-miR-3661
- hsa-miR-3689d
- hsa-miR-383-5p
- hsa-miR-423-5p
- hsa-miR-4254
- hsa-miR-4433a-5p
- hsa-miR-4433b-5p
- hsa-miR-4435
- hsa-miR-4436a
- hsa-miR-4468
- hsa-miR-4476
- hsa-miR-4490
- hsa-miR-449c-3p
- hsa-miR-4510
- hsa-miR-4530
- hsa-miR-4533
- hsa-miR-455-3p
- hsa-miR-4660
- hsa-miR-4747-5p
- hsa-miR-4772-5p
- hsa-miR-5000-3p
- hsa-miR-5047
- hsa-miR-513b-3p
- hsa-miR-5196-5p
- hsa-miR-6127
- hsa-miR-6129
- hsa-miR-613
- hsa-miR-6130
- hsa-miR-6133
- hsa-miR-6134
- hsa-miR-619-3p
- hsa-miR-631
- hsa-miR-634
- hsa-miR-6510-5p
- hsa-miR-6515-5p
- hsa-miR-663a
- hsa-miR-6716-5p
- hsa-miR-6760-5p
- hsa-miR-6783-3p
- hsa-miR-6787-5p
- hsa-miR-6797-5p
- hsa-miR-6815-5p
- hsa-miR-6829-5p
- hsa-miR-6834-3p
- hsa-miR-6846-5p
- hsa-miR-6848-5p
- hsa-miR-6851-5p
- hsa-miR-6865-5p
- hsa-miR-6873-5p
- hsa-miR-6876-5p
- hsa-miR-6878-5p
- hsa-miR-6894-5p
- hsa-miR-7154-3p
- hsa-miR-744-5p
- hsa-miR-7515
- hsa-miR-765
- hsa-miR-766-5p
- hsa-miR-7847-3p
- hsa-miR-8066
- hsa-miR-8086
- hsa-miR-922
- hsa-miR-9500
